GO term: alpha-ketoglutarate transport
Species: Arabidopsis thaliana
Database: Gene Ontology annotations
Description: The directed movement of alpha-ketoglutarate into, out of or within a cell, or between cells, by means of some agent such as a transporter or pore.
Identifier: GO:0015742
Synonyms: 2-oxoglutarate transport
Parent terms: is a dicarboxylic acid transport
Aspect: biological process
Evidence codes: IDA direct assay

Genes annotated directly (2):
- DiT1 (dicarboxylate transporter 1): involved in, IDA PMID:12154133
- mSFC1 (Mitochondrial substrate carrier family protein): acts upstream of or within, IDA PMID:32329787
